ossifying fibroma
Homo sapiens, Alliance of Genome Resources disease annotations

A bone benign neoplasm that is located in the mouth and results in an overgrowth of gingival tissue due to irritation or trauma.

Identifier: DOID:180
Synonyms: fibro-osteoma; OSSIFYING FIBROMA OF THE JAW; Ossifying Fibromas
Parent terms: is a fibroma; is a bone benign neoplasm; is a Bone Tissue Neoplasms
Evidence codes: IEA electronic annotation

Associated genes (1):
- MEN1 (menin 1): implicated via orthology, IEA based on Men1 (Mmu)
